cytoplasmic cyclin-dependent protein kinase holoenzyme complex
Canis lupus familiaris, Gene Ontology annotations

Cyclin-dependent protein kinase (CDK) complex found in the cytoplasm.

Identifier: GO:0000308
Parent terms: is a cyclin-dependent protein kinase holoenzyme complex; part of cytoplasm
Aspect: cellular component
Evidence codes: IBA biological aspect of ancestor; IEA electronic annotation

Genes annotated directly (1):
- CCNY (cyclin Y): part of, IBA; IEA
